Organism: Saccharomyces cerevisiae S288C
Source: Gene Ontology annotations
Aspect: molecular function
Evidence codes: IEA electronic annotation; IMP mutant phenotype

Genes annotated directly (1):
- TGS1: enables, IMP PMID:11983179

Genes annotated directly: enables, IEA (7):
- NOP2 (rRNA (cytosine-C5-)-methyltransferase NOP2)
- NCL1 (tRNA (cytosine-C5-)-methyltransferase)
- TRM2 (tRNA (uracil(54)-C(5))-methyltransferase)
- MRM1 (Mrm1p)
- ABP140 (tRNA(Thr) (cytosine(32)-N(3))-methyltransferase)
- RCM1 (rRNA (cytosine-C5-)-methyltransferase RCM1)
- TRM3 (tRNA (guanosine(18)-2'-O)-methyltransferase)

Further genes annotated to more specific terms (28):
ABD1 BMT2 BMT5 BMT6 BUD23 DIM1 EMG1 GCD10 GCD14 IME4 MRM2 NOP1 PPM2 RRP8 SPB1 TRM1 TRM10 TRM11 TRM112 TRM12 TRM13 TRM44 TRM5 TRM7 TRM8
TRM9 TYW3 YMR265C

GO term: RNA methyltransferase activity
Catalysis of the transfer of a methyl group from a donor to a nucleoside residue in an RNA molecule.
Identifier: GO:0008173
Parent terms: is a methyltransferase activity; is a catalytic activity, acting on RNA
Child terms with annotated genes: mRNA methyltransferase activity (2); tRNA methyltransferase activity (19); rRNA methyltransferase activity (16); RNA 2'-O-methyltransferase activity (4); RNA cap trimethylguanosine synthase activity (1)
